Organism: Mus musculus
Source: Enrichr library MGI Mammalian Phenotype Level 4 2024
Set type: genes associated with a phenotype
Resource: http://www.informatics.jax.org/

Genes (46):
- Best1 (bestrophin 1)
- Lrrc46 (leucine rich repeat containing 46)
- Rxrb (retinoid X receptor beta)
- Baz1a (bromodomain adjacent to zinc finger domain 1A)
- Drc1 (dynein regulatory complex subunit 1)
- Cfap65 (cilia and flagella associated protein 65)
- Ttc21a (tetratricopeptide repeat domain 21A)
- Cfap206 (cilia and flagella associated protein 206)
- Ttll5 (tubulin tyrosine ligase-like family, member 5)
- Cabcoco1 (ciliary associated calcium binding coiled-coil 1)
- Ahr (aryl-hydrocarbon receptor)
- Dnah10 (dynein, axonemal, heavy chain 10)
- Arsa (arylsulfatase A)
- Spag4 (sperm associated antigen 4)
- Arl2bp (ADP-ribosylation factor-like 2 binding protein)
- Cfap69 (cilia and flagella associated protein 69)
- Armc2 (armadillo repeat containing 2)
- Cfap57 (cilia and flagella associated protein 57)
- Csnk2a2 (casein kinase 2, alpha prime polypeptide)
- Pfn4 (profilin family, member 4)
- Egr4 (early growth response 4)
- Cfap43 (cilia and flagella associated protein 43)
- Foxn1 (forkhead box N1)
- Ing2 (inhibitor of growth family, member 2)
- Cfap44 (cilia and flagella associated protein 44)
- Gopc (golgi associated PDZ and coiled-coil motif containing)
- Cep78 (centrosomal protein 78)
- Cfap119 (cilia and flagella associated protein 119)
- Odf1 (outer dense fiber of sperm tails 1)
- Dpy19l2 (dpy-19 like 2)
- Akap3 (A kinase anchor protein 3)
- Prss21 (serine protease 21)
- Pms2 (PMS1 homolog2, mismatch repair system component)
- Hipk4 (homeodomain interacting protein kinase 4)
- Krt19 (keratin 19)
- Cdc14a (CDC14 cell division cycle 14A)
- Dnhd1 (dynein heavy chain domain 1)
- AU040320 (expressed sequence AU040320)
- Dnah8 (dynein, axonemal, heavy chain 8)
- Cfap70 (cilia and flagella associated protein 70)
- Pla2g3 (phospholipase A2, group III)
- Hadh (hydroxyacyl-Coenzyme A dehydrogenase)
- Lrp8 (low density lipoprotein receptor-related protein 8, apolipoprotein e receptor)
- Dnah2 (dynein, axonemal, heavy chain 2)
- Tnp1 (transition protein 1)
- Xpo4 (exportin 4)

Set: Coiled Sperm Flagellum MP:0009238
